ventral nucleus of ventral telencephalon
Danio rerio, FishEnrichr library Phenotype GeneRIF Predicted zscore

Set type: genes predicted for the term from their co-expression with genes already linked to it

Genes (71):
ndrg4 nsmfb nxph1 dkk3a slc17a7a kcnip3b kif1b glra1 synj1 chd5 s100b ccdc136b map1b klf7a mtbl oxt atp6v1aa hsp70.3 snap25a dpysl3 galr2b clstn1 eno2 mlc1 slc4a4a
ldb2a shox kif3a scn8aa camk2g1 gabrb2a kif5aa fgf1a appb nsfa diras1a dmxl2 npy stmn4 cntn1b crhb atp6ap2 ppp3ca arnt2 lurap1 olfm1b camk2n1a vamp2 mbpa ptmaa
scube1 camk2n2b en2a rxfp1 slc1a2b sult4a1 bhlhe22 gap43 gja1b tcf7l2 cacng2a cplx2a rac3b cdk5r1b zbtb4 pcdh15a hsp90aa1.2 appa fez1 chn1 avp
